microRNA set: RP11-496N12.6
Species: Homo sapiens
Database: miEAA, NPInter mature

microRNAs (1):
hsa-miR-106a-3p
